Organism: Sus scrofa
Source: Gene Ontology annotations
Aspect: molecular function
Evidence codes: IEA electronic annotation

Genes annotated directly (1):
- HSD11B1L (hydroxysteroid 11-beta dehydrogenase 1 like): enables, IEA

GO term: cortisol dehydrogenase (NADP+) activity
Catalysis of the reaction: cortisol + NADP+ = cortisone + NADPH + H+.
Identifier: GO:0102196
Parent terms: is a 11-beta-hydroxysteroid dehydrogenase (NADP+) activity
